Organism: Mus musculus
Source: Alliance of Genome Resources disease annotations
Evidence codes: IEA electronic annotation

Associated genes (7):
- Ang (angiogenin, ribonuclease, RNase A family, 5): marker via orthology, IEA based on ANG (Hsa)
- Ang2 (angiogenin, ribonuclease A family, member 2): marker via orthology, IEA based on ANG (Hsa)
- Ang3 (angiogenin, ribonuclease A family, member 3): marker via orthology, IEA based on ANG (Hsa)
- Ang4 (angiogenin, ribonuclease A family, member 4): marker via orthology, IEA based on ANG (Hsa)
- Ang5 (angiogenin, ribonuclease A family, member 5): marker via orthology, IEA based on ANG (Hsa)
- Ang6 (angiogenin, ribonuclease A family, member 6): marker via orthology, IEA based on ANG (Hsa)
- Kiss1 (KiSS-1 metastasis-suppressor): marker via orthology, IEA based on KISS1 (Hsa)

Further genes annotated to more specific terms (20):
Igf2, Mei1, Alppl2, Top6bl, Eftud2, Mmp2, Insr, Timp3, Alpl, Fgf8, Khdc3, Cga, Pdgfb, Gpc3, Alpi, Pdgfrb, Nlrp2, Akp3, Mlh1, Msh2

Disease: trophoblastic neoplasm
A germ cell and embryonal cancer that derives from trophoblastic tissue.
Identifier: DOID:4085
Synonyms: Trophoblast Cancer; trophoblast cancers; Trophoblastic Cancer; Trophoblastic Cancers; trophoblastic neoplasms; Trophoblastic Tumor
Parent terms: is a germ cell and embryonal cancer; is a Germ Cell and Embryonal Neoplasms; is a Neoplastic Pregnancy Complications
Child terms with annotated genes: gestational trophoblastic neoplasm (10); choriocarcinoma (11)
